Organism: Homo sapiens
Source: Enrichr library Rummagene transcription factors
Set type: gene sets mined from supplementary tables of open-access papers
Resource: https://rummagene.com/

Genes (16):
GZMB, CD8B, PRF1, CD19, CXCL13, TBX21, STAT1, GZMH, IRF1, IFNG, CCL5, CXCL9, CD8B2, IL12B, IL12A, CXCL10

Gene list: PMC6695281-mmc1.xlsx-Table S7-Table S7 Comparison Of The Expression Levels Of Pro-Inflammatory Genes Between TP53-mutated And TP53-wildtype HNSCCs And Between HRAS-mutated And HRAS-wildtype HNSCCs TP53
Study: PMC6695281
